Phenotype: impaired lectin complement pathway
Species: Mus musculus
Database: Mouse Genome Informatics, Mammalian Phenotype annotations of single-gene genotypes
Description: abnormal function of the plasma protein cascade triggered by binding of lectin(s) to carbohydrate groups found on pathogen cell surfaces
Identifier: MP:0009062
Synonyms: impaired lectin mediated complement pathway; impaired lectin pathway of complement
Parent terms: is a abnormal complement pathway

Genes whose perturbation gives this phenotype (3):
- Fcna (ficolin A): Fcna<tm1Tefu>/Fcna<tm1Tefu> PMID:23150716
- Masp1 (MBL associated serine protease 1): Masp1<tm1Tefu>/Masp1<tm1Tefu> PMID:18424734
- Masp2 (MBL associated serine protease 2): Masp2<tm1Wjsc>/Masp2<tm1Wjsc> PMID:21502512
